# PMC3118679 F7

Organism: Homo sapiens
Source: Enrichr library PFOCR Pathways 2023
Set type: genes read from a pathway figure of a published paper
Resource: https://pfocr.wikipathways.org/

Genes (25):
- RHEB (Ras homolog, mTORC1 binding)
- TP53 (tumor protein p53)
- TSC1 (TSC complex subunit 1)
- MTOR (mechanistic target of rapamycin kinase)
- SLC1A1 (solute carrier family 1 member 1)
- RPS6 (ribosomal protein S6)
- RPL4 (ribosomal protein L4)
- JAK2 (Janus kinase 2)
- LALBA (lactalbumin alpha)
- CSN3 (casein kappa)
- EEF2 (eukaryotic translation elongation factor 2)
- ELF3 (E74 like ETS transcription factor 3)
- LARS2 (leucyl-tRNA synthetase 2, mitochondrial)
- TSC2 (TSC complex subunit 2)
- LARS1 (leucyl-tRNA synthetase 1)
- PIK3C3 (phosphatidylinositol 3-kinase catalytic subunit type 3)
- RPL22 (ribosomal protein L22)
- GSK3A (glycogen synthase kinase 3 alpha)
- RPL23 (ribosomal protein L23)
- ELL (elongation factor for RNA polymerase II)
- PDK1 (pyruvate dehydrogenase kinase 1)
- MAPK14 (mitogen-activated protein kinase 14)
- RS1 (retinoschisin 1)
- INSR (insulin receptor)
- EEF2K (eukaryotic elongation factor 2 kinase)

Study: PMC3118679
